Organism: Macaca mulatta
Source: Gene Ontology annotations
Aspect: biological process
Evidence codes: IBA biological aspect of ancestor; IEA electronic annotation

Genes annotated directly (1):
- TRPA1 (transient receptor potential cation channel subfamily A member 1): involved in, IBA

Genes annotated directly: involved in, IEA (6):
- GRIN1 (glutamate ionotropic receptor NMDA type subunit 1)
- GRIN2A (glutamate ionotropic receptor NMDA type subunit 2A)
- GRIN2B (glutamate ionotropic receptor NMDA type subunit 2B)
- GRIN2C (glutamate ionotropic receptor NMDA type subunit 2C)
- GRIN2D (glutamate ionotropic receptor NMDA type subunit 2D)
- TRPM2 (transient receptor potential cation channel subfamily M member 2)

Further genes annotated to more specific terms (67):
CACNA1I, RYR2, PLCL1, GP5, PLCB2, CACNA1F, ERO1A, CACNA1B, DDIT3, TRPV3, PLCB3, PLCL2, ITPR2, HTR2A, PLCG1, LETM1, JPH4, PLCB4, RYR1, SLC8B1, CACNA1S, NOL3, TMEM65, PLCB1, CACNA1C,
CCR7, TRPV6, HTR2B, TRPV1, CHERP, CACNA1E, GP9, PLCG2, PLCH1, CCR5, LCK, IBTK, TMEM38A, GP1BB, TRPV4, CACNA1A, PLCH2, CCL19, GHITM, TRPV2, HTR2C, JPH2, SLC24A4, CACNA1G, TRPM1,
PTPRC, SLC24A2, PLCE1, PKD2, F6ZX97, JPH3, TMEM38B, F2R, JPH1, TPCN2, CCL3, ITPR1, CACNA1D, ITPR3, TRPV5, CCL21, RYR3

GO term: calcium ion transmembrane import into cytosol
A process in which a calcium ion is transported from one side of a membrane to the other into the cytosol by means of some agent such as a transporter or pore.
Identifier: GO:0097553
Parent terms: is a calcium ion transmembrane transport
Child terms with annotated genes: release of sequestered calcium ion into cytosol (47); calcium ion transport into cytosol (7); calcium ion import across plasma membrane (16)
